Phenotype: adenohypophysis
Species: Danio rerio
Database: ZFIN single-gene phenotypes, by affected structure or process
Description: The anterior lobe of the hypophysis (pituitary gland). This lobe contains cells that produce prolactin, growth hormone, thyroid-stimulating hormone, follicle-stimulating hormone and proopiomelanocortin. In contrast to mammalian vertebrates, the adenohypophysis remains in a subepithelial position and there exists no equivalent of Rathke's pouch in zebrafish.
Identifier: ZFA:0001282
Synonyms: anterior hypophysis; anterior pituitary
Parent terms: is a anatomical entity; is a multi-tissue structure; part of hypophysis
Child terms with annotated genes: pars anterior (10); pars intermedia (4)
Aspect: zebrafish anatomy

Genes whose perturbation gives this phenotype (18):
- arnt (aryl hydrocarbon receptor nuclear translocator): (decreased amount) arnt<sh544/sh544>; sh144Tg ZDB-PUB-200508-9
- axin1 (axin 1): (decreased size) axin1<tm13/tm13> ZDB-PUB-970210-16
- boc (BOC cell adhesion associated, oncogene regulated): (physical object quality) boc<ty54z/ty54z> ZDB-PUB-101201-47
- cyp21a2 (cytochrome P450 family 21 subfamily A member 2): (increased distribution) cyp21a2<uob2122/uob2122> ZDB-PUB-170923-1
- dmrta2 (DMRT like family A2): (corticotropin hormone secreting cell differentiation decreased occurrence) WT + MO2-dmrta2 + MO3-dmrta2 + MO4-tp53 ZDB-PUB-141210-10; (apoptotic process increased occurrence) dmrta2<ha2/ha2> ZDB-PUB-141210-10; (has fewer parts of type prolactin secreting cell) dmrta2<ha2/ha2> ZDB-PUB-141210-10; 8 more
- dzip1 (DAZ interacting zinc finger protein 1): (aplastic) dzip1<tm79a/tm79a> ZDB-PUB-080311-11
- eya1 (EYA transcriptional coactivator and phosphatase 1): (poorly differentiated) eya1<t22744/t22744> ZDB-PUB-060210-12; (poorly differentiated) eya1<tm90b/tm90b> ZDB-PUB-060210-12; (secretory granule mislocalised) eya1<tm90b/tm90b> ZDB-PUB-060210-12; 5 more
- fgf3 (fibroblast growth factor 3): (decreased object quality) fgf3<t24152/t24152> ZDB-PUB-130222-26; (decreased object quality) fgf3<t24152/t24152>; s896Tg ZDB-PUB-130222-26
- gli1 (GLI family zinc finger 1): (physical object quality) WT + MO1-gli1 ZDB-PUB-081217-8
- gli2a (GLI family zinc finger 2a): (aplastic) gli2a<ty119/ty119> ZDB-PUB-080311-11; (physical object quality) WT + MO1-gli2a ZDB-PUB-081217-8; (wholly anteriorized) WT + MO1-gli2a ZDB-PUB-081217-8
- gli2b (GLI family zinc finger 2b): (physical object quality) WT + MO3-gli2b ZDB-PUB-081217-8; (wholly anteriorized) WT + MO3-gli2b ZDB-PUB-081217-8
- nr3c1 (nuclear receptor subfamily 3, group C, member 1 (glucocorticoid receptor)): (increased amount) nr3c1<sh543/sh543> ZDB-PUB-200508-9; (increased amount) nr3c1<sh543/sh543>; sh144Tg ZDB-PUB-200508-9
- otx2b (orthodenticle homeobox 2b): (adenohypophysis development decreased occurrence) otx2b<hu3625/hu3625> (AB) ZDB-PUB-200422-89; (somatotropin secreting cell decreased amount) otx2b<hu3625/hu3625> (AB) ZDB-PUB-200422-89; (prolactin secreting cell differentiation decreased occurrence) otx2b<hu3625/hu3625> (AB) ZDB-PUB-200422-89; 2 more
- prop1 (PROP paired-like homeobox 1): (morphology) WT + MO1-prop1 ZDB-PUB-110317-14
- rax (retina and anterior neural fold homeobox): (decreased amount) rx3<t25327/t25327> ZDB-PUB-070330-27
- usp39 (ubiquitin specific peptidase 39): (disorganized) WT + MO2-usp39 ZDB-PUB-110124-15; (increased size) usp39<zf232/zf232> ZDB-PUB-110124-15
- vhl (von Hippel-Lindau tumor suppressor): (decreased amount) vhl<hu2117/hu2117>; sh144Tg/sh144Tg ZDB-PUB-200508-9
- zbtb17 (zinc finger and BTB domain containing 17): (decreased amount) zbtb17<t20463/t20463> ZDB-PUB-170308-8; (decreased amount) TU + MO2-zbtb17 ZDB-PUB-170308-8; (decreased amount) TU + MO1-zbtb17 ZDB-PUB-170308-8

Further genes annotated to more specific terms (4):
greb1 hey1 six1b tnksb
